# PMC2254585__F5

Organism: Homo sapiens
Source: Harmonizome dataset PFOCR Pathway Figure Associations 2023
Set type: pathway

In silico knockout of PLCG1 in the HGF stimulated signalling network (Pathway Figure Optical Character Recognition, )

Genes (8):
ATF2, FYN, GRB2, PDK1, PTEN, SOS1, SRC, STAT3

Study: PMC2254585
Link: https://pfocr.wikipathways.org/figures/PMC2254585__F5.html
